Organism: Homo sapiens
Source: DSigDB
Evidence: text mining of abstracts

Genes named with it (45):
- ACE (angiotensin I converting enzyme): PMID 22544663, 20518950, 23092442, 23720302, 22479557
- ACHE (acetylcholinesterase (Yt blood group)): PMID 21673374, 24568362, 23143037, 21995864, 24630142
- ALB (albumin): PMID 23533820, 21109314, 21815876, 21570133, 21676661, 20472375
- ALOX5 (arachidonate 5-lipoxygenase): PMID 22607880, 22607880, 22475926, 21307302, 21307302, 21765617
- APP (amyloid beta precursor protein): PMID 19825406, 21181298, 20493261, 20689579, 24161403, 22699957
- AQP2 (aquaporin 2): PMID 20390303, 20390303, 21143292, 20130117, 20130117, 20130117
- ARSA (arylsulfatase A): PMID 22548206, 22542149, 24660156, 21902288, 21466569, 23968886
- BBS9 (Bardet-Biedl syndrome 9): PMID 21439118, 22268358, 21042486, 20650805, 22571370, 20602981
- CASP3 (caspase 3): PMID 23231886, 23948305, 24699228, 24333387, 24816276
- CDT1 (chromatin licensing and DNA replication factor 1): PMID 24090921, 22606944, 22606944, 21872554, 23064032, 23064032
- COX8C (cytochrome c oxidase subunit 8C): PMID 22864766, 20887749, 21618455, 24344392, 24246280, 20233202
- CYGB (cytoglobin): PMID 22779593, 23152742, 20808793, 23536207, 23353843, 24329499
- CYLD (CYLD lysine 63 deubiquitinase): PMID 22868488, 20939524, 22271350, 22931055, 21121600, 21038324
- CYP2B6 (cytochrome P450 family 2 subfamily B member 6): PMID 21722088, 21744854, 20548326, 22809492, 22337118
- CYP2C8 (cytochrome P450 family 2 subfamily C member 8): PMID 24723938, 24723938, 24723938, 21968795, 21722088, 21301807
- CYREN (cell cycle regulator of NHEJ): PMID 20176953, 19616635, 23896183, 21596925, 24568205, 21112580
- DECR1 (2,4-dienoyl-CoA reductase 1): PMID 24362101, 21640980, 22095404, 22337118, 22937138
- DLD (dihydrolipoamide dehydrogenase): PMID 24693414, 19674814, 21896698, 24061870, 23137151
- DSC2 (desmocollin 2): PMID 22359146, 21664954, 21850861, 20619331, 20816002, 19816955
- GPX1 (glutathione peroxidase 1): PMID 24390115, 21550113, 23562135, 24362101, 20929236
- GYPE (glycophorin E (MNS blood group)): PMID 24764149, 24764149, 20926620, 20926620, 24677636, 24677636
- HBB (hemoglobin subunit beta): PMID 21729224, 22450328, 22418069, 23460360, 23710383, 23511873
- HLP (hyperkeratosis lenticularis perstans): PMID 22489789, 21123164, 22606944, 21073556, 22673786, 20969505
- IL10 (interleukin 10): PMID 23492757, 21713382, 20236322, 22245539, 23220477
- IL1B (interleukin 1 beta): PMID 22087754, 23465415, 20303348, 21931204, 21696706, 19931610
- IL6 (interleukin 6): PMID 21329755, 20840153, 21697021, 23351387, 24796537, 24796537
- INS (insulin): PMID 20717935, 23448699, 20631879, 21321108, 19674922
- ISYNA1 (inositol-3-phosphate synthase 1): PMID 22357916, 21070848, 20201078, 20303348, 20637185, 21640980
- KSR1 (kinase suppressor of ras 1): PMID 20606962, 20390289, 21182155, 23372206, 22807647
- LDHA (lactate dehydrogenase A): PMID 22727203, 22727203, 19853865, 20709325, 23218936, 23044094
- MPO (myeloperoxidase): PMID 24657722, 20472375, 22721836, 20216106, 20954849, 24074058
- NFKBIL1 (NFKB inhibitor like 1): PMID 21389119, 21389119, 23396419, 23396419, 24911086
- OPTN (optineurin): PMID 23365744, 21454676, 19887769, 24597536, 24104198, 24104198
- PHETA1 (PH domain containing endocytic trafficking adaptor 1): PMID 21409450, 23970042, 24417226, 24381516, 20945483
- PI3 (peptidase inhibitor 3): PMID 23925830, 21176889, 23483550, 24482408, 20708359
- PLXNA3 (plexin A3): PMID 22068956, 24345240, 24034897, 22475926, 20637958, 23633348
- PPIG (peptidylprolyl isomerase G): PMID 21301807, 22226725, 22489789, 23541724, 24089379
- PTGS1 (prostaglandin-endoperoxide synthase 1): PMID 22105222, 21602044, 24764198, 22959205, 20513575, 20014174
- SERPINF2 (serpin family F member 2): PMID 23891664, 23755690, 22570923, 22299821, 24630142
- SLC25A16 (solute carrier family 25 member 16): PMID 20214959, 20686256, 22925028, 20832470, 23291036, 22615598
- SLC7A1 (solute carrier family 7 member 1): PMID 24390115, 21550113, 23819304, 22301165, 21526273, 24074058
- TCOF1 (treacle ribosome biogenesis factor 1): PMID 20096746, 21323862, 21684834, 20460453, 20460453
- TNF (tumor necrosis factor): PMID 21329755, 23465415, 21697021, 23351387, 23080163, 22183481
- TRAPPC9 (trafficking protein particle complex subunit 9): PMID 24000194, 21185051, 24967062, 23109569, 19864128, 22960311
- USO1 (USO1 vesicle transport factor): PMID 21351499, 21121600, 21375231, 23811451, 23575049, 23372206

Compound: ibuprofen
